Organism: Nakaseomyces glabratus CBS 138
Source: Gene Ontology annotations
Aspect: molecular function
Evidence codes: IEA electronic annotation

Genes annotated directly (1):
- CAGL0K08932g: enables, IEA

GO term: DNA-3'-diphospho-5'-guanosine diphosphatase activity
Catalysis of the reaction: a 3'-end 2'-deoxyribonucleotide-3'-diphospho-5'-guanosine-DNA + H2O = a 3'-end 2'-deoxyribonucleotide 3'-phosphate-DNA + GMP + 2 H+.
Identifier: GO:0120108
Synonyms: DNA-3'pp5'G guanylate hydrolase
Parent terms: is a pyrophosphatase activity
